Structure: larval TrpA1 neuron
Species: Drosophila melanogaster
Database: Alliance of Genome Resources curated wild-type expression
Description: Any neuron (FBbt:00005106) that is part of some larva (FBbt:00001727) and expresses TrpA1 (FBgn0035934).
Identifier: FBbt:00047254
Parent terms: is a larval neuron
Child terms with annotated genes: larval TrpA1 BCM neuron (1); larval TrpA1 BCP neuron (1); larval TrpA1 BLA neuron (1); larval TrpA1 BLP neuron (2); larval TrpA1 VAL neuron (1); larval TrpA1 VAP neuron (1)

Genes expressed here (1):
- TrpA1 (Transient receptor potential cation channel A1): (third instar larval stage, in situ reporter) PMID:27749829

Further genes annotated to more specific terms (2):
amon, Ddc
